Organism: Mus musculus
Source: MSigDB 2026.2.Mm, Mammalian Phenotype Ontology

Members (73):
Abhd2 Adamts1 Apc Arid5b Bax Bmi1 Ccs Cdk6 Cga Crybb2 Csf1 Csf2 Cyp19a1 Cyp27b1 Dazap1 Egr1 Esr1 Esr2 Ewsr1 Fads2 Fanca Fancd2 Fancm Foxl2 Foxo3
Fshb Fshr Fzd1 Gdf9 Ghr Gja1 Gnrhr Helq Hmmr Hsf2 Immp2l Inhba Irs2 Kiss1r Kl Kpna1 Lats1 Lepr Lhb Lhcgr Mcm8 Meiosin Npc1 Nr2c2 Pgr
Prkaa1 Rad21l Redic1 Rspo1 Selenbp1 Sfrp4 Slx4 Smc1b Sod1 Spo11 Stk35 Stra8 Syce1 Syce3 Taf4b Tbpl2 Ubb Vdr Vgf Zcchc8 Zcwpw1 Zfx Zglp1

Gene list: MP_ABNORMAL_MATURE_OVARIAN_FOLLICLE_MORPHOLOGY
any structural anomaly in the ovarian follicle that is ready for ovulation and presents a blanched spot (the follicular stigma) where the graafian follicle is about to rupture on the surface of the ovary; a first maturation (meiotic) division of the primary oocyte usually occurs just prior to rupture of the follicle
Exact source: MP:0009364
